# fragmentation

Organism: Homo sapiens
Source: Harmonizome dataset GeneRIF Biological Term Annotations
Set type: biological term
Association: gene-biological term associations from literature-supported statements describing functions of genes
Measurement: association by literature curation

Genes (126):
- KRAS (KRas proto-oncogene, GTPase)
- FIS1 (fission, mitochondrial 1)
- PPARG (peroxisome proliferator activated receptor gamma)
- MST1 (macrophage stimulating 1)
- ST3GAL1 (ST3 beta-galactoside alpha-2,3-sialyltransferase 1)
- DNAJA3 (DnaJ heat shock protein family (Hsp40) member A3)
- ATP2A3 (ATPase sarcoplasmic/endoplasmic reticulum Ca2+ transporting 3)
- DNASE1L3 (deoxyribonuclease 1L3)
- HTT (huntingtin)
- MYH9 (myosin heavy chain 9)
- USO1 (USO1 vesicle transport factor)
- CIDEA (cell death inducing DFFA like effector a)
- H2AX (H2A.X variant histone)
- CASP2 (caspase 2)
- MYT1 (myelin transcription factor 1)
- OPTN (optineurin)
- PTPRC (protein tyrosine phosphatase receptor type C)
- PRKN (parkin RBR E3 ubiquitin protein ligase)
- GBF1 (golgi brefeldin A resistant guanine nucleotide exchange factor 1)
- TERT (telomerase reverse transcriptase)
- ROCK1 (Rho associated coiled-coil containing protein kinase 1)
- CAPN1 (calpain 1)
- PINK1 (PTEN induced kinase 1)
- BCL2 (BCL2 apoptosis regulator)
- NINL (ninein like)
- HTRA1 (HtrA serine peptidase 1)
- SPP1 (secreted phosphoprotein 1)
- TNF (tumor necrosis factor)
- ATXN2 (ataxin 2)
- HSPA4 (heat shock protein family A (Hsp70) member 4)
- BAX (BCL2 associated X, apoptosis regulator)
- CTNNB1 (catenin beta 1)
- TTN (titin)
- BICD2 (BICD cargo adaptor 2)
- CKB (creatine kinase B)
- MYBL2 (MYB proto-oncogene like 2)
- SLC6A3 (solute carrier family 6 member 3)
- ESR1 (estrogen receptor 1)
- SURF4 (surfeit 4)
- RAB1A (RAB1A, member RAS oncogene family)
- MAP2K1 (mitogen-activated protein kinase kinase 1)
- BNIP3 (BCL2 interacting protein 3)
- MUS81 (MUS81 structure-specific endonuclease subunit)
- APEX1 (apurinic/apyrimidinic endodeoxyribonuclease 1)
- HSPA1A (heat shock protein family A (Hsp70) member 1A)
- SOD3 (superoxide dismutase 3)
- DIABLO (diablo IAP-binding mitochondrial protein)
- OMA1 (OMA1 zinc metallopeptidase)
- ADAMTS4 (ADAM metallopeptidase with thrombospondin type 1 motif 4)
- CXCL10 (C-X-C motif chemokine ligand 10)
- KMT2A (lysine methyltransferase 2A)
- MYL2 (myosin light chain 2)
- FGF23 (fibroblast growth factor 23)
- DFFA (DNA fragmentation factor subunit alpha)
- AIFM1 (apoptosis inducing factor mitochondria associated 1)
- SOD2 (superoxide dismutase 2)
- CXCR3 (C-X-C motif chemokine receptor 3)
- SNCA (synuclein alpha)
- TP53 (tumor protein p53)
- PARP1 (poly(ADP-ribose) polymerase 1)
- ACIN1 (apoptotic chromatin condensation inducer 1)
- CDK8 (cyclin dependent kinase 8)
- DNM1L (dynamin 1L)
- SRSF1 (serine and arginine rich splicing factor 1)
- SARM1 (sterile alpha and TIR motif containing 1)
- CFL1 (cofilin 1)
- NIN (ninein)
- PLK3 (polo like kinase 3)
- LMNA (lamin A/C)
- VRK1 (VRK serine/threonine kinase 1)
- DFFB (DNA fragmentation factor subunit beta)
- PRKAA1 (protein kinase AMP-activated catalytic subunit alpha 1)
- GCNT1 (glucosaminyl (N-acetyl) transferase 1)
- LMAN1 (lectin, mannose binding 1)
- OPA1 (OPA1 mitochondrial dynamin like GTPase)
- PRKD3 (protein kinase D3)
- LETM1 (leucine zipper and EF-hand containing transmembrane protein 1)
- SOD1 (superoxide dismutase 1)
- CASP9 (caspase 9)
- APOA1 (apolipoprotein A1)
- CASP7 (caspase 7)
- HSP90AA1 (heat shock protein 90 alpha family class A member 1)
- SUMO1 (small ubiquitin like modifier 1)
- HYAL2 (hyaluronidase 2)
- GCNT3 (glucosaminyl (N-acetyl) transferase 3, mucin type)
- HMGB1 (high mobility group box 1)
- TARDBP (TAR DNA binding protein)
- MFF (mitochondrial fission factor)
- PRF1 (perforin 1)
- CASP8 (caspase 8)
- HTN3 (histatin 3)
- TOP1 (DNA topoisomerase I)
- PTBP1 (polypyrimidine tract binding protein 1)
- BIK (BCL2 interacting killer)
- API5 (apoptosis inhibitor 5)
- CASP3 (caspase 3)
- GSTM1 (glutathione S-transferase mu 1)
- PARK7 (Parkinsonism associated deglycase)
- ADAMTS5 (ADAM metallopeptidase with thrombospondin type 1 motif 5)
- TNFSF10 (TNF superfamily member 10)
- NDC80 (NDC80 kinetochore complex component)
- CFTR (CF transmembrane conductance regulator)
- MYLK (myosin light chain kinase)
- CASP6 (caspase 6)
- GORASP1 (golgi reassembly stacking protein 1)
- CD44 (CD44 molecule (IN blood group))
- CP (ceruloplasmin)
- FTH1 (ferritin heavy chain 1)
- MMP1 (matrix metallopeptidase 1)
- APP (amyloid beta precursor protein)
- ITGB3 (integrin subunit beta 3)
- FGF2 (fibroblast growth factor 2)
- CLU (clusterin)
- MAPT (microtubule associated protein tau)
- DCN (decorin)
- FUS (FUS DNA/RNA binding protein)
- CTSG (cathepsin G)
- GANAB (glucosidase II alpha subunit)
- CDK5 (cyclin dependent kinase 5)
- MNAT1 (MNAT1 component of CDK activating kinase)
- BAK1 (BCL2 antagonist/killer 1)
- PECAM1 (platelet and endothelial cell adhesion molecule 1)
- CCN1 (cellular communication network factor 1)
- MFN2 (mitofusin 2)
- CETP (cholesteryl ester transfer protein)
- MIEF1 (mitochondrial elongation factor 1)
